APP-related cerebral amyloid angiopathy
Mus musculus, Alliance of Genome Resources disease annotations

A cerebral amyloid angiopathy that has material basis in an autosomal dominant mutation of APP on chromosome 21q21.3.

Identifier: DOID:0070028
Synonyms: Cerebral Amyloid Angiopathy, App-Related; Cerebral Hemorrhage with Amyloidosis, Hereditary, Dutch Type; cerebroarterial amyloidosis, APP-related; HCHWAD; hereditary amyloidosis with cerebral hemorrhage, Dutch variant
Parent terms: is a autosomal dominant disease; is a Cerebral Hemorrhage; is a Familial Amyloidosis; is a cerebral amyloid angiopathy
Evidence codes: IEA electronic annotation

Associated genes (1):
- App (amyloid beta precursor protein): implicated via orthology, IEA based on APP (Hsa)
